# positive regulation of dendritic cell dendrite assembly (GO:2000549)

Organism: Homo sapiens
Source: miEAA, GO Annotations indirect mature

microRNAs (3):
- hsa-miR-335-5p
- hsa-miR-148b-3p
- hsa-miR-9-5p
